Golgi cis cisterna
Xenopus tropicalis, Gene Ontology annotations

The Golgi cisterna closest to the endoplasmic reticulum; the first processing compartment through which proteins pass after export from the ER.

Identifier: GO:0000137
Synonyms: Golgi apparatus cis cisterna
Parent terms: is a Golgi cisterna
Child terms with annotated genes: Golgi cis cisterna membrane (2)
Aspect: cellular component
Evidence codes: IBA biological aspect of ancestor

Genes annotated directly (3):
- golga2 (golgin A2): is active in, IBA
- gbf1 (golgi brefeldin A resistant guanine nucleotide exchange factor 1): is active in, IBA
- necab3 (N-terminal EF-hand calcium binding protein 3): is active in, IBA

Further genes annotated to more specific terms (2):
slc30a7, slc30a5
